Organism: Homo sapiens
Source: GenCC gene-disease validity submissions

Genes (1):
- TPP1 (tripeptidyl peptidase 1): strong (autosomal recessive, Genomics England PanelApp); strong (autosomal recessive, Labcorp Genetics (formerly Invitae)) PMID:10330339 PMID:21990111; definitive (autosomal recessive, Myriad Women's Health); strong (autosomal recessive, PanelApp Australia) PMID:9295267 PMID:18684116; 2 more

Disease: neuronal ceroid lipofuscinosis 2
Identifier: MONDO:0008769
